endoderm
Xenopus laevis, Alliance of Genome Resources curated wild-type expression

Primary germ layer that lies remote from the surface of the embryo and gives rise to internal tissues such as gut.

Identifier: XAO:0000090
Parent terms: is a primary germ layer

Genes expressed here (378):
- a2m.L: (NF stage 26 to 27, RNA in situ) PMID:12498689; (NF stage 15, RNA in situ) PMID:23382689
- a2m.S: (NF stage 40 to 50, RNA in situ) PMID:11476575; (NF stage 46 to 47, RNA in situ) PMID:11335125; 17 more
- a2ml3a.L: (NF stage 41 to 44, RNA in situ) PMID:17474120
- abcf2.L: (NF stage 31 to 39, RNA in situ) PMID:15223337
- acvr1b.S: (NF stage 10 to 11, RNA in situ) PMID:15614766
- adamts9.L: (NF stage 35 and 36 to 37/38, RNA in situ) PMID:29935379
- admp2.L: (NF stage 10, RNA in situ) PMID:16959239
- akt2.L: (NF stage 35 and 36, RNA in situ) PMID:20568240; (NF stage 41 to 43, RNA in situ) PMID:20568240; 1 more
- alb.L: (NF stage 46 to 47, RNA in situ) PMID:11335125; (NF stage 41 to 42, RNA in situ) PMID:11335125
- aldh1a2.L: (NF stage 15 to 20, RNA in situ) PMID:27320915; (NF stage 20, RNA in situ) PMID:27320915
- alx4.L (ALX homeobox 4 L homeolog): (NF stage 15 to 44, RNA in situ) PMID:24662046
- ambp.L: (NF stage 35 and 36, RNA in situ) PMID:11335125; (NF stage 41 to 42, RNA in situ) PMID:11335125; 2 more
- amy2a.L: (NF stage 42, RNA in situ) PMID:18094028
- anxa2.L: (NF stage 28, RNA in situ) PMID:15977180
- apln.L (apelin L homeolog): (NF stage 33 and 34, RNA in situ) PMID:16750822; (NF stage 22, RNA in situ) PMID:16876154
- aplnr.L: (NF stage 22, RNA in situ) PMID:16876154
- apoc1.L: (NF stage 27 to 33/34, RNA in situ) PMID:29346450; (NF stage 33 and 34, RNA in situ) PMID:29346450
- appl1.L: (NF stage 41 to 43, RNA in situ) PMID:20568240; (NF stage 43, RNA in situ) PMID:20568240
- arhgap4.S (Rho GTPase activating protein 4 S homeolog): (NF stage 11, RNA in situ) PMID:16651540
- armc1.L: (NF stage 37 and 38 to 39, RNA in situ) PMID:14516665
- arnt.S: (NF stage 35 and 36, RNA in situ) PMID:11578881
- atp1a1.L: (NF stage 35 and 36, RNA in situ) PMID:25620705; (NF stage 32, RNA in situ) PMID:12454924; 1 more
- atp1b1.S (ATPase Na+/K+ transporting subunit beta 1 S homeolog): (NF stage 32, RNA in situ) PMID:22832275; (NF stage 33 and 34 to 35/36, RNA in situ) PMID:25446030; 1 more
- atp1b3.L: (NF stage 35 and 36, RNA in situ) PMID:12915320; (NF stage 11 to 20, RNA in situ) PMID:12915320; 2 more
- axin2l.S: (NF stage 33 and 34 to 35/36, RNA in situ) PMID:25156440
- bambi.L: (NF stage 29 and 30, RNA in situ) PMID:9831640
- bcar3.L: (NF stage 10 to 11, RNA in situ) PMID:26631802; (NF stage 33 and 34, RNA in situ) PMID:26631802
- best2.L: (NF stage 29 and 30, RNA in situ) PMID:19406105
- bicc1.S: (NF stage 12, RNA in situ) PMID:10769230; (NF stage 8, RNA in situ) PMID:10769230; 1 more
- bix1.2.S: (NF stage 10.25, RNA in situ) PMID:9636073
- bix1.3.L: (NF stage 9 to 10, RNA in situ) PMID:12925588; (NF stage 10.5 to 11.5, RNA in situ) PMID:12925588
- bix1.3.S: (NF stage 8, RNA in situ) PMID:12070085; (NF stage 10.5, RNA in situ) PMID:26700681; 1 more
- bix1.L: (NF stage 11.5, RNA in situ) PMID:12925588; (NF stage 9 to 10, RNA in situ) PMID:12925588
- bmp2.L: (NF stage 19, RNA in situ) PMID:27235146; (NF stage 11, RNA in situ) PMID:28219948
- bmp4.L: (NF stage 29 and 30, RNA in situ) PMID:9831640; (NF stage 14, RNA in situ) PMID:11784012; 1 more
- bmp7.L: (NF stage 19, RNA in situ) PMID:27235146
- bmper.L: (NF stage 21, RNA in situ) PMID:18694564; (NF stage 15, RNA in situ) PMID:18694564; 4 more
- bmpr1a.S: (NF stage 33 and 34 to 35/36, RNA in situ) PMID:25156440
- bmpr1b.L: (NF stage 33 and 34 to 35/36, RNA in situ) PMID:25156440
- bmpr2.S: (NF stage 35 and 36, RNA in situ) PMID:25156440
- bop1.S: (NF stage 28, RNA in situ) PMID:21089078
- bzw2.L: (NF stage 33 and 34, RNA in situ) PMID:24801179
- c1h19orf25.L: (NF stage 37 and 38, RNA in situ) PMID:18094028
- c3.L: (NF stage 33 and 34, RNA in situ) PMID:15977180; (NF stage 22 to 39, RNA in situ) PMID:12915320; 5 more
- c5.L: (NF stage 29 and 30, RNA in situ) PMID:15763213
- c9.L: (NF stage 35 and 36, RNA in situ) PMID:18956346; (NF stage 27, RNA in situ) PMID:18956346
- carm1.S (coactivator associated arginine methyltransferase 1 S homeolog): (NF stage 25 to 40, RNA in situ) PMID:30127333; (NF stage 37 and 38 to 39, RNA in situ) PMID:30127333
- ccn2.L: (NF stage 32, RNA in situ) PMID:15105373
- ccnb1.S: (NF stage 26, RNA in situ) PMID:12711547; (NF stage 35 and 36, RNA in situ) PMID:12711547
- cdc42ep4.S: (NF stage 10.5, RNA in situ) PMID:16278889
- cdh3.L: (NF stage 19, RNA in situ) PMID:27235146
- cdh3.S: (NF stage 9 to 10, RNA in situ) PMID:23801443
- cdx1.S: (NF stage 40 to 50, RNA in situ) PMID:11476575
- cdx2.L: (NF stage 41, RNA in situ) PMID:18694564; (NF stage 28, RNA in situ) PMID:12885561; 3 more
- cdx4.L: (NF stage 29 and 30, RNA in situ) PMID:9533951; (NF stage 13, RNA in situ) PMID:15950614
- cebpb.S: (NF stage 11, RNA in situ) PMID:9831641
- celf3.L: (NF stage 39, RNA in situ) PMID:20633547
- cer1.L: (NF stage 10.5, RNA in situ) PMID:26198170; (NF stage 10, RNA in situ) PMID:26198170
- cer1.S: (NF stage 9, RNA in situ) PMID:22492356; (NF stage 10, RNA in situ) PMID:23318639; 9 more
- cfap144.L: (NF stage 20, RNA in situ) PMID:30279523
- cfap157.L: (NF stage 16, RNA in situ) PMID:27965440
- cfap206.L: (NF stage 19, RNA in situ) PMID:32376681
- cfap43.L: (NF stage 19, RNA in situ) PMID:31884020
- cfap53.L (cilia and flagella associated protein 53 L homeolog): (NF stage 17, RNA in situ) PMID:28621423
- cfi.L: (NF stage 26, RNA in situ) PMID:18956346; (NF stage 28, RNA in situ) PMID:18956346; 2 more
- chrd.L: (NF stage 10, RNA in situ) PMID:22162130
- chrd.S: (NF stage 10.25, RNA in situ) PMID:10328921; (NF stage 10.5, RNA in situ) PMID:22492356; 1 more
- ckmt1b.S: (NF stage 29 and 30, RNA in situ) PMID:15763213
- cldn6.2.L: (NF stage 13 to 44, RNA in situ) PMID:14516656
- cldn6.L: (NF stage 13 to 44, RNA in situ) PMID:14516656; (NF stage 21, RNA in situ) PMID:14516656
- col1a1.S (collagen, type I, alpha 1 S homeolog): (NF stage 28, RNA in situ) PMID:10910131
- col2a1.S: (NF stage 14 to 66, RNA in situ) PMID:1918153
- cripto.2.S: (NF stage 25, RNA in situ) PMID:16339189
- cripto.L: (NF stage 10, RNA in situ) PMID:16339189; (NF stage 10 to 12, RNA in situ) PMID:16339189
- ctbs.S: (NF stage 22 to 39, RNA in situ) PMID:12915320
- ctdspl.S: (NF stage 10.5, RNA in situ) PMID:26013826
- ctsb.S: (NF stage 28, RNA in situ) PMID:15977180
- cxcr4.S: (NF stage 11, RNA in situ) PMID:16651540
- dand5.L: (NF stage 17 to 20, RNA in situ) PMID:34531379; (NF stage 20, RNA in situ) PMID:28621423; 4 more
- dand5.S: (NF stage 17 to 20, RNA in situ) PMID:34531379
- darmin.L: (NF stage 33 and 34 to 35/36, RNA in situ) PMID:12591597; (NF stage 25 to 32, RNA in situ) PMID:12711541; 20 more
- dazl.L: (NF stage 35 and 36, RNA in situ) PMID:14745962
- dhcr7.L: (NF stage 32, RNA in situ) PMID:16752377
- dhh.L: (NF stage 23 to 25, RNA in situ) PMID:27320915; (NF stage 33 and 34 to 35/36, RNA in situ) PMID:27320915; 2 more
- dhrs3.L: (NF stage 29 and 30, RNA in situ) PMID:20563993; (NF stage 35 and 36, RNA in situ) PMID:20563993
- dicer1.L: (NF stage 18, RNA in situ) PMID:34531379
- dkk1.S: (NF stage 32, RNA in situ) PMID:10495270
- dll1.L: (NF stage 29 and 30, RNA in situ) PMID:9831640
- dmrta1.L: (NF stage 28, RNA in situ) PMID:16061812
- dnah5.L: (NF stage 18, RNA in situ) PMID:19450574
- dnah9.S: (NF stage 18, RNA in situ) PMID:19450574
- dnd1.L: (NF stage 15 to 19, RNA in situ) PMID:16448642
- dnmt1.L: (NF stage 35 and 36, RNA in situ) PMID:10673503
- dse.L: (NF stage 27, RNA in situ) PMID:29370293; (NF stage 15, RNA in situ) PMID:29370293; 4 more
- dse.S: (NF stage 27, RNA in situ) PMID:29370293; (NF stage 33 and 34, RNA in situ) PMID:29370293
- dsel.L: (NF stage 32, RNA in situ) PMID:29370293
- eed.L: (NF stage 33 and 34, RNA in situ) PMID:19877271
- enc1.2.L: (NF stage 13 to 14, RNA in situ) PMID:12972004; (NF stage 18, RNA in situ) PMID:12972004
- enkur.L: (NF stage 17, RNA in situ) PMID:29257953
- epha4.S: (NF stage 26, RNA in situ) PMID:9259557; (NF stage 19 to 29/30, RNA in situ) PMID:9259557; 1 more
- ephb1.S: (NF stage 27, RNA in situ) PMID:9259557; (NF stage 25, RNA in situ) PMID:9259557
- evx1.L: (NF stage 29 and 30, RNA in situ) PMID:9533951
- ezh2.L: (NF stage 33 and 34, RNA in situ) PMID:19877271
- f13b.L (coagulation factor XIII B chain L homeolog): (NF stage 33 and 34, RNA in situ) PMID:12591597; (NF stage 33 and 34 to 35/36, RNA in situ) PMID:12591597
- fabp2.L (fatty acid binding protein 2 L homeolog): (NF stage 40 to 50, RNA in situ) PMID:11476575
- fam107a.S: (NF stage 26, RNA in situ) PMID:17637457; (NF stage 21 to 26, RNA in situ) PMID:17637457
- fbln1.L: (NF stage 15, RNA in situ) PMID:16651540
- fbn3.L: (NF stage 25, RNA in situ) PMID:16607639; (NF stage 40, RNA in situ) PMID:16607639
- fermt2.L: (NF stage 10.5, RNA in situ) PMID:21761481
- fetub.L: (NF stage 15 to 18, RNA in situ) PMID:12915320
- fetub.S: (NF stage 33 and 34 to 35/36, RNA in situ) PMID:12591597; (NF stage 22 to 26, RNA in situ) PMID:12915320; 2 more
- fga.S: (NF stage 37 and 38, RNA in situ) PMID:22592794; (NF stage 41, RNA in situ) PMID:22592794
- fgf8.L: (NF stage 17 to 18, RNA in situ) PMID:15254904
- fgfr1.S: (NF stage 33 and 34 to 35/36, RNA in situ) PMID:25156440
- fgfr2.L: (NF stage 33 and 34 to 35/36, RNA in situ) PMID:25156440
- fgfr4.L: (NF stage 33 and 34 to 35/36, RNA in situ) PMID:25156440
- fgfrl1.L: (NF stage 13 to 14, RNA in situ) PMID:15254904; (NF stage 17 to 18, RNA in situ) PMID:15254904; 1 more
- fgg.L (fibrinogen gamma chain L homeolog): (NF stage 35 and 36, RNA in situ) PMID:11335125; (NF stage 41 to 42, RNA in situ) PMID:11335125; 3 more
- foxa1.L: (NF stage 32, RNA in situ) PMID:26546114; (NF stage 11, RNA in situ) PMID:15163629; 1 more
- foxa1.S: (NF stage 29 and 30, RNA in situ) PMID:17651506
- foxa2.L (forkhead box A2 L homeolog): (NF stage 32, RNA in situ) PMID:25156440; (NF stage 20, RNA in situ) PMID:18981481; 14 more
- foxa4.L: (NF stage 9, RNA in situ) PMID:15975940
- foxe1.L: (NF stage 37 and 38, RNA in situ) PMID:29217200
- foxe3.L (forkhead box E3 L homeolog): (NF stage 37 and 38, RNA in situ) PMID:22185339; (NF stage 37 and 38, RNA in situ) PMID:16172985
- foxj1.S (forkhead box J1 S homeolog): (NF stage 21, RNA in situ) PMID:24899310
- foxp1.S: (NF stage 41, RNA in situ) PMID:15744668
- frzb.S: (NF stage 17 to 26, RNA in situ) PMID:19224982; (NF stage 15 to 20, RNA in situ) PMID:10960783; 1 more
- frzb2.L: (NF stage 16, RNA in situ) PMID:10960783; (NF stage 20, RNA in situ) PMID:10960783; 3 more
- fst.L: (NF stage 14 to 35/36, RNA in situ) PMID:8168135
- fstl1.L (follistatin like 1 L homeolog): (NF stage 24, RNA in situ) PMID:9920730; (NF stage 29 and 30, RNA in situ) PMID:9920730
- fus.S: (NF stage 11.5, RNA in situ) PMID:22713872
- fzd4.L: (NF stage 10 to 12.5, RNA in situ) PMID:29769220
- fzd4.S (frizzled class receptor 4 S homeolog): (NF stage 33 and 34 to 35/36, RNA in situ) PMID:25156440
- fzd7.L: (NF stage 15, RNA in situ) PMID:18981481; (NF stage 12 to 20, RNA in situ) PMID:27235146; 2 more
- gadd45a.S: (NF stage 32, RNA in situ) PMID:21854844
- gask1b.S: (NF stage 16, RNA in situ) PMID:18956345
- gata2.L: (NF stage 17, RNA in situ) PMID:12421708; (NF stage 16 to 17, RNA in situ) PMID:18718762
- gata4.L: (NF stage 18, RNA in situ) PMID:22162130; (NF stage 20, RNA in situ) PMID:28219948; 4 more
- gata4.S: (NF stage 37 and 38, RNA in situ) PMID:29217200
- gata5.S: (NF stage 17, RNA in situ) PMID:18094028; (NF stage 11.5, RNA in situ) PMID:11003835; 5 more
- gata6.L: (NF stage 35 and 36, RNA in situ) PMID:27320915; (NF stage 28, RNA in situ) PMID:30797757
- gata6.S: (NF stage 10 to 11, RNA in situ) PMID:15659482; (NF stage 9 to 13, RNA in situ) PMID:16949798
- gatm.L: (NF stage 35 and 36, RNA in situ) PMID:19598125; (NF stage 41, RNA in situ) PMID:19598125; 1 more
- gbx2.2.L: (NF stage 21, RNA in situ) PMID:8652408
- gcm2.S (glial cells missing homolog 2 S homeolog): (NF stage 33 and 34, RNA in situ) PMID:23172757; (NF stage 32, RNA in situ) PMID:23172757; 2 more
- gdf3.S: (NF stage 10.25 to 11, RNA in situ) PMID:12070085; (NF stage 8, RNA in situ) PMID:12070085
- gins2.L: (NF stage 33 and 34, RNA in situ) PMID:15533822; (NF stage 31 to 37/38, RNA in situ) PMID:15533822
- gjb1.L: (NF stage 37 and 38, RNA in situ) PMID:22988910; (NF stage 17, RNA in situ) PMID:10974676; 2 more
- gjb2.L: (NF stage 33 and 34, RNA in situ) PMID:16950205
- golm1.L: (NF stage 17, RNA in situ) PMID:22719994
- gpr4l.2.S: (NF stage 10.5, RNA in situ) PMID:16278889
- grip2.L: (NF stage 12.5, RNA in situ) PMID:17936745; (NF stage 11, RNA in situ) PMID:16651540
- gsc.L: (NF stage 11, RNA in situ) PMID:26285158; (NF stage 10, RNA in situ) PMID:17964564; 2 more
- gsc.S: (NF stage 11 to 11.5, RNA in situ) PMID:19504461; (NF stage 12, RNA in situ) PMID:15128658
- gsto1.S: (NF stage 29 and 30, RNA in situ) PMID:15763213
- h3-3b.S: (NF stage 35 and 36, RNA in situ) PMID:23318639
- hapln3.L: (NF stage 32 to 35/36, RNA in situ) PMID:22815262
- hdgf.L: (NF stage 10, RNA in situ) PMID:18094028
- hebp2.L: (NF stage 29 and 30, RNA in situ) PMID:16172975
- hes5.10.L: (NF stage 15, RNA in situ) PMID:22121111
- hey1.L: (NF stage 32, RNA in situ) PMID:22815262; (NF stage 32 to 35/36, RNA in situ) PMID:22815262
- hhex.L: (NF stage 37 and 38, RNA in situ) PMID:22185339; (NF stage 37 and 38, RNA in situ) PMID:22592794; 30 more
- hnf1b.L (HNF1 homeobox B L homeolog): (NF stage 16, RNA in situ) PMID:7524626; (NF stage 23, RNA in situ) PMID:7524626; 7 more
- hnf4a.S: (NF stage 20, RNA in situ) PMID:18981481
- hnrnpk.S: (NF stage 10, RNA in situ) PMID:18725517
- hoxa13.S: (NF stage 41 to 46, RNA in situ) PMID:11472855; (NF stage 39, RNA in situ) PMID:11472855
- hoxa3.S: (NF stage 33 and 34, RNA in situ) PMID:23172757; (NF stage 32, RNA in situ) PMID:23172757; 1 more
- hs6st1.L: (NF stage 17 to 18, RNA in situ) PMID:36739958
- hs6st1.S: (NF stage 23, RNA in situ) PMID:19059363
- hspa5.S: (NF stage 35 and 36, RNA in situ) PMID:25398881
- hspa9.L: (NF stage 35 and 36, RNA in situ) PMID:26335666
- htr7l.S: (NF stage 10, RNA in situ) PMID:22811272
- id2.L: (NF stage 37 and 38, RNA in situ) PMID:14651922
- igfbp1.L: (NF stage 32 to 35/36, RNA in situ) PMID:22815262
- impact.L (impact RWD domain protein L homeolog): (NF stage 28, RNA in situ) PMID:10066441
- impdh1.L: (NF stage 22 to 39, RNA in situ) PMID:12915320; (NF stage 42, RNA in situ) PMID:12915320
- ins.S: (NF stage 48, RNA in situ) PMID:22592794; (NF stage 35 and 36, RNA in situ) PMID:22592794; 1 more
- irf1.L: (NF stage 44, RNA in situ) PMID:22815262; (NF stage 32 to 35/36, RNA in situ) PMID:22815262
- isl1.L: (NF stage 28, RNA in situ) PMID:17900553
- isl1.S: (NF stage 37 and 38 to 39, RNA in situ) PMID:10906780; (NF stage 28, RNA in situ) PMID:19123125
- kcne1.L: (NF stage 28 to 35/36, RNA in situ) PMID:18931301
- khdrbs1.S: (NF stage 22 to 39, RNA in situ) PMID:12915320
- kirrel1.L: (NF stage 35 and 36, RNA in situ) PMID:20431116
- kirrel2.L: (NF stage 14, RNA in situ) PMID:16916602
- klf13.L: (NF stage 25, RNA in situ) PMID:17053787
- klf15.L: (NF stage 35 and 36, RNA in situ) PMID:26198170
- klf5.L: (NF stage 25, RNA in situ) PMID:26198170
- krt18.L: (NF stage 28, RNA in situ) PMID:15977180
- lcp1.S: (NF stage 29 and 30, RNA in situ) PMID:20711991
- lef1.L: (NF stage 33 and 34 to 35/36, RNA in situ) PMID:25156440
- lefty1.L (left-right determination factor 1 L homeolog): (NF stage 25 to 26, RNA in situ) PMID:17239842; (NF stage 14, RNA in situ) PMID:10882517; 3 more
- lgals9.L: (NF stage 27 to 31, RNA in situ) PMID:22826267
- lhx1.L: (NF stage 9, RNA in situ) PMID:22492356; (NF stage 10.5, RNA in situ) PMID:22492356
- lpar6.S: (NF stage 9, RNA in situ) PMID:24204686
- lrig3.S: (NF stage 10.5, RNA in situ) PMID:18287203; (NF stage 10, RNA in situ) PMID:18287203
- lrp5.L: (NF stage 33 and 34 to 35/36, RNA in situ) PMID:25156440
- lrp6.L: (NF stage 33 and 34 to 35/36, RNA in situ) PMID:25156440
- lrrc1.L: (NF stage 20, RNA in situ) PMID:16281171
- lsm1.L: (NF stage 24 to 33/34, RNA in situ) PMID:25403746
- mapk1.S: (NF stage 42, RNA in situ) PMID:25156440
- mig30.L: (NF stage 10 to 12.5, RNA in situ) PMID:16894599; (NF stage 10 to 12.5, RNA in situ) PMID:11850177; 1 more
- mix1.L: (NF stage 10, RNA in situ) PMID:18614163
- mix1.S: (NF stage 10.25, RNA in situ) PMID:9636073; (NF stage 10, RNA in situ) PMID:22492356; 2 more
- mixer.L: (NF stage 10.5, RNA in situ) PMID:15013431; (NF stage 10.5, RNA in situ) PMID:26700681; 3 more
- mixer.S: (NF stage 11, RNA in situ) PMID:26285158
- mmp1.S: (NF stage 45, RNA in situ) PMID:11357192
- mmp11.L: (NF stage 32, RNA in situ) PMID:11357192; (NF stage 45, RNA in situ) PMID:11357192; 1 more
- mmp13.S (matrix metallopeptidase 13 S homeolog): (NF stage 41, RNA in situ) PMID:11128570
- mmp9.S: (NF stage 39, RNA in situ) PMID:10767082
- mnx1.L: (NF stage 20, RNA in situ) PMID:28219948
- mpo.L: (NF stage 20, RNA in situ) PMID:12204257
- msgn1.L: (NF stage 29 and 30, RNA in situ) PMID:10354484
- mt4.L: (NF stage 33 and 34, RNA in situ) PMID:10610032; (NF stage 37 and 38, RNA in situ) PMID:10610032
- mxd1.L: (NF stage 27, RNA in situ) PMID:15973701
- n4bp3.L: (NF stage 28, RNA in situ) PMID:28104388; (NF stage 35 and 36, RNA in situ) PMID:28104388; 1 more
- nckipsd.L (NCK interacting protein with SH3 domain L homeolog): (NF stage 33 and 34, RNA in situ) PMID:12915320; (NF stage 26, RNA in situ) PMID:12915320
- ndrg1.L: (NF stage 28 to 39, RNA in situ) PMID:12915320; (NF stage 22 to 26, RNA in situ) PMID:12915320
- nedd4.L: (NF stage 32, RNA in situ) PMID:28104388; (NF stage 35 and 36, RNA in situ) PMID:28104388
- neo1.L: (NF stage 29 and 30 to 31, RNA in situ) PMID:16836993
- neurod1.L: (NF stage 32, RNA in situ) PMID:22815262
- nkx2-1.L: (NF stage 32 to 35/36, RNA in situ) PMID:22791896; (NF stage 33 and 34 to 40, RNA in situ) PMID:22185339; 14 more
- nkx2-3.S: (NF stage 18, RNA in situ) PMID:8951070; (NF stage 24, RNA in situ) PMID:11076677; 7 more
- nkx2-5.L: (NF stage 18, RNA in situ) PMID:25758225; (NF stage 28 to 29/30, RNA in situ) PMID:12074556; 15 more
- nkx2-5.S: (NF stage 13, RNA in situ) PMID:19765572; (NF stage 18, RNA in situ) PMID:7545912
- nkx2-6.L: (NF stage 22, RNA in situ) PMID:11076677; (NF stage 22, RNA in situ) PMID:10704867; 4 more
- nkx6-2.L: (NF stage 10 to 44, RNA in situ) PMID:17450377
- nodal1.L: (NF stage 19, RNA in situ) PMID:29478852; (NF stage 20, RNA in situ) PMID:16339189; 5 more
- nodal3.L: (NF stage 10.5, RNA in situ) PMID:21215263
- nodal5.2.L (nodal homolog 5, gene 2 L homeolog): (NF stage 8, RNA in situ) PMID:21741375
- nodal5.L (nodal homolog 5 L homeolog): (NF stage 10.5, RNA in situ) PMID:16936074; (NF stage 10.5, RNA in situ) PMID:15459100; 1 more
- nodal6.L (nodal homolog 6 L homeolog): (NF stage 8, RNA in situ) PMID:21741375; (NF stage 10.5, RNA in situ) PMID:16936074; 1 more
- nog.L: (NF stage 12, RNA in situ) PMID:12930779
- notum.L: (NF stage 15, RNA in situ) PMID:25771893
- nr1h5.L: (NF stage 35 and 36, RNA in situ) PMID:28219948; (NF stage 37 and 38, RNA in situ) PMID:22592794; 1 more
- nrp1.L: (NF stage 27, RNA in situ) PMID:18985750
- ntn1.L: (NF stage 35 and 36, RNA in situ) PMID:21276789
- nudt22.L: (NF stage 13, RNA in situ) PMID:11784032
- odad4.L: (NF stage 14, RNA in situ) PMID:22227339; (NF stage 12, RNA in situ) PMID:22227339
- odc1.L (ornithine decarboxylase 1 L homeolog): (NF stage 33 and 34, RNA in situ) PMID:11287202
- onecut1.L: (NF stage 18, RNA in situ) PMID:22162130
- osr2.S: (NF stage 33 and 34 to 35/36, RNA in situ) PMID:22791896
- otx2.S: (NF stage 10.5, RNA in situ) PMID:22492356; (NF stage 9, RNA in situ) PMID:22492356
- oxsr1.S: (NF stage 33 and 34 to 35/36, RNA in situ) PMID:22791896
- pax1.S: (NF stage 26, RNA in situ) PMID:23401059; (NF stage 35 and 36, RNA in situ) PMID:23401059; 2 more
- pax2.L: (NF stage 37 and 38, RNA in situ) PMID:22185339; (NF stage 32, RNA in situ) PMID:12142017; 6 more
- pax9.L: (NF stage 35 and 36, RNA in situ) PMID:23401059; (NF stage 28, RNA in situ) PMID:23401059; 2 more
- pcsk6.L: (NF stage 10 to 11, RNA in situ) PMID:15634697; (NF stage 10, RNA in situ) PMID:15634697; 1 more
- pdia2.L: (NF stage 42, RNA in situ) PMID:20568240; (NF stage 43, RNA in situ) PMID:22592794
- pdx1.L: (NF stage 29 and 30, RNA in situ) PMID:27578787; (NF stage 37 and 38, RNA in situ) PMID:29217200
- pdx1.S: (NF stage 43, RNA in situ) PMID:20568240; (NF stage 37 and 38, RNA in situ) PMID:22592794; 4 more
- pgat.L: (NF stage 11, RNA in situ) PMID:16448642; (oocyte stage I to 2, RNA in situ) PMID:30910828; 2 more
- phb1.L (prohibitin 1 L homeolog): (NF stage 10 to 11.5, RNA in situ) PMID:21062864
- pitx1.L: (NF stage 22, RNA in situ) PMID:11520678; (NF stage 32, RNA in situ) PMID:20332151; 1 more
- pitx3.L: (NF stage 21, RNA in situ) PMID:11287205; (NF stage 33 and 34, RNA in situ) PMID:11287205
- pkd2.L (polycystin 2, transient receptor potential cation channel L homeolog): (NF stage 18, RNA in situ) PMID:30428378
- pkdcc.2.S: (NF stage 10 to 35/36, RNA in situ) PMID:26270962
- pkdcc.S: (NF stage 10 to 33/34, RNA in situ) PMID:26270962
- pnhd.L: (NF stage 10 to 12, RNA in situ) PMID:32859582
- prickle3.L: (NF stage 17 to 18, RNA in situ) PMID:27062996
- prox1.L: (NF stage 26, RNA in situ) PMID:20116373
- ptbp1.S: (NF stage 33 and 34, RNA in situ) PMID:23124965
- ptch1.S: (NF stage 26, RNA in situ) PMID:11165486
- ptf1a.L: (NF stage 35 and 36, RNA in situ) PMID:22592794; (NF stage 37 and 38, RNA in situ) PMID:22592794
- rab11fip4l.L: (NF stage 14, RNA in situ) PMID:16916602
- rara.L: (NF stage 15, RNA in situ) PMID:27320915; (NF stage 33 and 34, RNA in situ) PMID:27320915; 4 more
- rarg.L: (NF stage 15 to 20, RNA in situ) PMID:27320915; (NF stage 20, RNA in situ) PMID:27320915; 1 more
- rarg.S: (NF stage 29 and 30 to 32, RNA in situ) PMID:16839186
- rbfox2.S: (NF stage 33 and 34, RNA in situ) PMID:24801179
- rbp4.L: (NF stage 33 and 34 to 35/36, RNA in situ) PMID:12591597
- rcc2.L: (NF stage 27, RNA in situ) PMID:18094028
- rel.L: (NF stage 15 to 22, RNA in situ) PMID:9593716
- rfx2.S (regulatory factor X2 S homeolog): (NF stage 14, RNA in situ) PMID:22227339
- rfx3.S: (NF stage 42 to 45, RNA in situ) PMID:17474120
- rfx6.L: (NF stage 24, RNA in situ) PMID:21215266; (NF stage 15, RNA in situ) PMID:21215266; 1 more
- rfx7.L: (NF stage 14, RNA in situ) PMID:24530844
- rhoa.L: (NF stage 13, RNA in situ) PMID:10556059
- rnf111.L (ring finger protein 111 L homeolog): (NF stage 9 to 10.5, RNA in situ) PMID:11298453
- rnf38.L: (NF stage 11, RNA in situ) PMID:16651540
- rrbp1.L: (NF stage 35 and 36, RNA in situ) PMID:28034797
- rspo2.L: (NF stage 33 and 34 to 35/36, RNA in situ) PMID:25156440; (NF stage 29 and 30, RNA in situ) PMID:15469841
- rtn1.L: (NF stage 13 to 21, RNA in situ) PMID:17969151
- runx1t1.L: (NF stage 15, RNA in situ) PMID:22121111
- sall4.L (spalt-like transcription factor 4 L homeolog): (NF stage 28, RNA in situ) PMID:15844096
- satb2.L: (NF stage 37 and 38, RNA in situ) PMID:29217200
- scp2.L: (NF stage 45, RNA in situ) PMID:25127994
- sdc4.L: (NF stage 12 to 20, RNA in situ) PMID:27235146; (NF stage 32 to 35/36, RNA in situ) PMID:22815262
- sdc4.S: (NF stage 19, RNA in situ) PMID:27235146
- sema3fl.L: (NF stage 28 to 32, RNA in situ) PMID:18985750; (NF stage 13, RNA in situ) PMID:18985750; 1 more
- serbp1.S: (NF stage 42 to 45, RNA in situ) PMID:17474120
- serpine2.L: (NF stage 29 and 30 to 35/36, RNA in situ) PMID:16797167; (NF stage 25, RNA in situ) PMID:16797167
- sesn2.L: (NF stage 29 and 30, RNA in situ) PMID:20503379
- setd7.L: (NF stage 29 and 30, RNA in situ) PMID:27578787; (NF stage 14, RNA in situ) PMID:27578787
- sfrp1.L: (NF stage 29 and 30, RNA in situ) PMID:9806925
- sfrp2.S: (NF stage 17 to 20, RNA in situ) PMID:19224982
- sfrp5.L: (NF stage 22, RNA in situ) PMID:18981481; (NF stage 20, RNA in situ) PMID:28219948; 1 more
- sftpb.L: (NF stage 37 and 38, RNA in situ) PMID:22185339; (NF stage 37 and 38 to 40, RNA in situ) PMID:22185339; 1 more
- sftpc.L: (NF stage 35 and 36, RNA in situ) PMID:27320915
- sftpc.S (surfactant, pulmonary-associated protein C S homeolog): (NF stage 42, RNA in situ) PMID:22791896; (NF stage 42, RNA in situ) PMID:25156440; 7 more
- shh.L: (NF stage 22 to 35/36, RNA in situ) PMID:21276789; (NF stage 22 to 44, RNA in situ) PMID:16687448; 12 more
- shisa1.L: (NF stage 17, RNA in situ) PMID:15680328
- shroom3.L: (NF stage 32, RNA in situ) PMID:20332151
- sia1.L: (NF stage 9, RNA in situ) PMID:22492356; (NF stage 10.5, RNA in situ) PMID:21215263; 3 more
- sia2.S: (NF stage 10.5, RNA in situ) PMID:21215263
- six1.L (SIX homeobox 1 L homeolog): (NF stage 16 to 17, RNA in situ) PMID:15223346
- ski.S: (NF stage 29 and 30, RNA in situ) PMID:23441061
- slc12a3.L: (NF stage 35 and 36, RNA in situ) PMID:18492243
- slc12a3l.L: (NF stage 26, RNA in situ) PMID:30157169; (NF stage 11, RNA in situ) PMID:16651540
- slc18a2.L: (NF stage 10, RNA in situ) PMID:22811272
- slc5a8.L: (NF stage 22 to 26, RNA in situ) PMID:12915320; (NF stage 11 to 20, RNA in situ) PMID:12915320; 4 more
- slurp1l.S: (NF stage 35 and 36, RNA in situ) PMID:12204257; (NF stage 28, RNA in situ) PMID:12204257
- smad1.S (SMAD family member 1 S homeolog): (NF stage 29 and 30, RNA in situ) PMID:9076683
- smad2.S: (NF stage 10.25, RNA in situ) PMID:11404094
- smad3.L: (NF stage 10.5, RNA in situ) PMID:11404094
- snai2.L: (NF stage 12, RNA in situ) PMID:8305705; (NF stage 21, RNA in situ) PMID:8305705
- snrnp27.S: (NF stage 28, RNA in situ) PMID:15977180
- snx27.L: (NF stage 10.5, RNA in situ) PMID:23722234
- sox17a.L: (NF stage 10, RNA in situ) PMID:18510931; (NF stage 10, RNA in situ) PMID:26198170; 48 more
- sox17b.S: (NF stage 9, RNA in situ) PMID:22492356; (NF stage 11, RNA in situ) PMID:12070085; 9 more
- sox2.L: (NF stage 33 and 34 to 35/36, RNA in situ) PMID:22791896; (NF stage 42, RNA in situ) PMID:25156440; 3 more
- sox2.S: (NF stage 37 and 38, RNA in situ) PMID:29217200
- sox9.S (SRY-box 9 S homeolog): (NF stage 49, RNA in situ) PMID:25156440; (NF stage 37 and 38, RNA in situ) PMID:29217200; 2 more
- spam1.L: (NF stage 13, RNA in situ) PMID:10354488; (NF stage 20 to 23, RNA in situ) PMID:10354488; 1 more
- sparc.S: (NF stage 18, RNA in situ) PMID:7848827; (NF stage 33 and 34, RNA in situ) PMID:7848827
- spon1.L: (NF stage 33 and 34, RNA in situ) PMID:8124714
- spon1.S: (NF stage 22 to 35/36, RNA in situ) PMID:8367492; (NF stage 22 to 24, RNA in situ) PMID:17034782; 1 more
- ssbp2.L: (NF stage 20, RNA in situ) PMID:37794075
- stau2.L: (NF stage 15, RNA in situ) PMID:22162130
- stau2.S: (NF stage 35 and 36, RNA in situ) PMID:22162130; (NF stage 15, RNA in situ) PMID:22162130
- stx1b.L (syntaxin 1B L homeolog): (NF stage 32 to 35/36, RNA in situ) PMID:22815262
- stxbp1.L: (NF stage 32, RNA in situ) PMID:22815262
- syngr1.L: (NF stage 13, RNA in situ) PMID:11784032
- szl.L: (NF stage 19, RNA in situ) PMID:18694564
- tbx1.S (T-box 1 S homeolog): (NF stage 25 to 27, RNA in situ) PMID:20692252
- tbx3.L: (NF stage 33 and 34, RNA in situ) PMID:24319661; (NF stage 25, RNA in situ) PMID:24319661; 1 more
- tbxt.S: (NF stage 10.5, RNA in situ) PMID:8305705; (NF stage 10.5, RNA in situ) PMID:26700681; 1 more
- tcf3.L: (NF stage 31, RNA in situ) PMID:9739131; (NF stage 33 and 34 to 35/36, RNA in situ) PMID:25156440
- tcf7.S: (NF stage 28 to 35/36, RNA in situ) PMID:25156440
- tekt2.L: (NF stage 17, RNA in situ) PMID:36105355; (NF stage 17, RNA in situ) PMID:30428378; 1 more
- tf.L: (NF stage 41 to 42, RNA in situ) PMID:11335125; (NF stage 28, RNA in situ) PMID:15977180; 1 more
- tf.S (transferrin S homeolog): (NF stage 41 to 42, RNA in situ) PMID:11335125; (NF stage 33 and 34, RNA in situ) PMID:11335125; 2 more
- tgif2.L: (NF stage 43, RNA in situ) PMID:18094028; (NF stage 17, RNA in situ) PMID:18094028; 1 more
- thbs1.L: (NF stage 33 and 34, RNA in situ) PMID:9566958; (NF stage 26, RNA in situ) PMID:9566958; 1 more
- thbs3.L: (NF stage 13, RNA in situ) PMID:9566958
- tle4.S: (NF stage 16, RNA in situ) PMID:10704855
- tle5.S: (NF stage 13 to 21, RNA in situ) PMID:10704855
- tmem150b.L: (NF stage 11, RNA in situ) PMID:16651540
- tmem52.L (transmembrane protein 52 L homeolog): (NF stage 14, RNA in situ) PMID:11784032
- trabd2a.L: (NF stage 13, RNA in situ) PMID:22726442
- trpm6.L: (NF stage 23, RNA in situ) PMID:29142255
- tsen54.L: (NF stage 14, RNA in situ) PMID:16916602
- tspan5.L: (NF stage 33 and 34, RNA in situ) PMID:22940433
- ttr.L: (NF stage 35 and 36, RNA in situ) PMID:11335125; (NF stage 41 to 42, RNA in situ) PMID:11335125; 3 more
- tuba8.S: (NF stage 26, RNA in situ) PMID:22227339
- tubb4b.L: (NF stage 13, RNA in situ) PMID:15763213
- twist1.S: (NF stage 18, RNA in situ) PMID:8305705
- twsg1.S: (NF stage 33 and 34, RNA in situ) PMID:15005575
- uncx.S: (NF stage 28, RNA in situ) PMID:23401059; (NF stage 35 and 36, RNA in situ) PMID:23401059; 3 more
- usf2.S: (NF stage 10.5, RNA in situ) PMID:18585979; (NF stage 11, RNA in situ) PMID:18585979; 1 more
- val.L (val protein L homeolog): (NF stage 26 to 28, RNA in situ) PMID:19876842; (NF stage 28, RNA in situ) PMID:19876842; 2 more
- vcan.L: (NF stage 28, RNA in situ) PMID:18956330
- vegfa.L: (NF stage 26 to 31, RNA in situ) PMID:11030622; (NF stage 32, RNA in situ) PMID:11356015; 11 more
- vegt.L: (NF stage 8, RNA in situ) PMID:22492356; (NF stage 29 and 30 to 32, RNA in situ) PMID:20805475; 2 more
- ventx1.2.S: (NF stage 10.5, RNA in situ) PMID:21215263; (NF stage 29 and 30, RNA in situ) PMID:9831640
- ventx1.L: (NF stage 11, RNA in situ) PMID:11578862
- ventx2.2.L (VENT homeobox 2, gene 2 L homeolog): (NF stage 22 to 26, RNA in situ) PMID:12915320; (NF stage 20, RNA in situ) PMID:18981481; 8 more
- ventx2.L: (NF stage 20, RNA in situ) PMID:28219948
- vsig8.L: (NF stage 31, RNA in situ) PMID:19334276
- washc2c.L: (NF stage 35 and 36, RNA in situ) PMID:18094028
- wnt11.L: (NF stage 10, RNA in situ) PMID:17475493
- wnt11.S: (NF stage 11, RNA in situ) PMID:16651540; (NF stage 19, RNA in situ) PMID:27235146
- wnt11b.L: (NF stage 25, RNA in situ) PMID:29101100
- wnt4.L: (NF stage 14 to 15, RNA in situ) PMID:1425335; (NF stage 12 to 13, RNA in situ) PMID:1425335; 1 more
- wnt8a.L: (NF stage 10.5, RNA in situ) PMID:26198170; (NF stage 10, RNA in situ) PMID:26198170; 1 more
- wtip.L: (NF stage 17 to 18, RNA in situ) PMID:27062996
- xbp1.L: (NF stage 35 and 36, RNA in situ) PMID:25398881
- ywhaq.L: (NF stage 27, RNA in situ) PMID:12930777
- zfpm1.L: (NF stage 29 and 30, RNA in situ) PMID:10769228
- zic2.L: (NF stage 14, RNA in situ) PMID:22056782
